Organism: Homo sapiens
Source: ChEA3, ARCHS4 co-expression library
Content: the 300 genes whose expression follows the factor's most closely across public RNA-seq samples

Co-expressed genes (300):
AIPL1 PDE6A RCVRN PDE6H SAG IMPG1 PRPH2 IMPG2 RBP3 NRL KCNV2 GNAT1 ROM1 ABCA4 RHO PDC GRK1 GUCA1A GUCA1B LRIT1 GNB3 TULP1 CNGB1 PDE6G CPLX4
GNGT1 CDHR1 ARR3 SAMD7 RP1 ANO2 OPN1LW RP1L1 CACNA1F NPVF RAX2 CNGA1 PDE6B FRMPD1 RDH12 KCNB1 USH2A GUCA1C RTBDN GUCY2F UNC119 RD3 MAK MPP4 CA5A
LRIT2 CPLX3 ZBTB8B TCF23 NEUROD4 GRM6 ZNF556 EYS ZNF793 FAM221A ZNF713 SLC24A1 RIMS2 CABP4 RLBP1 TLCD2 TRIM73 TSLIG3C MCF2L2 HCAR1 TPH1 NPFFR1 RDH8 OPN1MW2 ZBTB8A
PKD1L2 AP4S1 SLC1A7 TMEM266 OR7D2 VSX2 GSG1 PCDHB1 RILPL1 RPS6KA5 KIR3DX1 KCNJ14 LRTM1 CRPPA GTF2IRD2 WTIP HCN1 MORN3 ZNF774 ZNF665 SLC35E3 OLA1P3 TRMT9B LRRC57 TRIM72
ZNF506 TSPAN10 CCDC122 C5AR2 MOGAT3 CLUL1 PLA2G4C ZNF891 ZNF716 ZNF70 NMNAT1 MRPS17P1 IZUMO2 ZNF554 GEMIN6 ATP1A4 BCAS4 ADGRD2 PCDHGA6 MPV17L CNGB3 PDZD7 ZNF674 CATSPERG ZNF383
PPP5D1P KIF6 PDE11A ZNF382 RHBG P2RX5-TAX1BP3 PROSER3 PGBD4 NMTRS-TGA3-1 IGHD1-1 IGHD1-14 IGHD1-20 IGHD1-26 IGHD1-7 IGHD1OR15-1A IGHD1OR15-1B IGHD2-21 IGHD4-11 IGHD4-17 IGHD4-23 IGHD4-4 IGHD4OR15-4A IGHD4OR15-4B IGHD5-12 IGHD5-18
IGHD5-24 IGHD5-5 IGHD5OR15-5A IGHD5OR15-5B IGHD6-13 IGHD6-19 IGHD6-25 IGHD6-6 IGHD7-27 IGHVIII-22-2 TRBD1 TRDD1 TRDD2 TRDD3 ACBD7 TRIM60P10Y ELOCP4 HNRNPA1P54 IGHD3OR15-3A IGHD3OR15-3B KRTAP5-14P TSPY21P ELOCP13 MTND3P3 CABP5
TOGARAM2 YWHAEP2 TMEM105 NUGGC SH2D3A SPIRE2 RS1 CNR2 TSPY16P ETV3L CNKSR3 PDCD6IPP2 U2AF2 PCDHA4 IGHD2OR15-2A IGHD2OR15-2B USHBP1 ZNF385C KCTD19 RBM22P2 GABPB2 ELOCP9 OPA3 FAM227A RGR
ZNF26 RGS9BP ANKRD33 WFDC1 KCNG4 PDE4C PSPN CDY8P ZNF320 ZNF99 ACOT11 ZNF850 STPG1 SLC26A8 ZNF8 CATIP MTND3P20 LINC02210 PCBD2 ZNF814 TCEANC2 APH1A PRR19 TLCD3B ZNF431
IDO2 GANAB DAND5 LRRC74B SLC14A2 TMEM192 RPS6P20 HTN1 GUCY2D SCLY HINFP HYKK ATXN7L3 TAF8 MTFMT CCNB3P1 ISY1-RAB43 METTL21A CFAP92 ELOCP33 GTF2IP7 F2RL3 SLC52A1 GALR1 ZNF829
FOXL2NB CEACAM22P OPRD1 MANSC1 LRRC36 WNT9B SLC9A4 RNFT2 SLC24A4 GSDMA TMEM213 DAPK2 TERB1 ELOCP10 ELOCP34 ZNF785 BLTP2 DMAC2L ZBTB25 PTGES3L ASPA EIF4G1 FAM228B ZNF843 XPNPEP3
FBXO48 ZBTB3 IGKV2D-36 CYP27C1 SPATA6L SLC36A2 MAS1 RAB35 NACC1 HERC2P8 IHO1 AMD1P4 SZRD1 HERC2P5 LRRC59 ASB18 HDGF FER1L5 ZDHHC24 BCL2L15 RDH13 STMND1 PCDHGA8 RORB POLN

Transcription factor: CRX (cone-rod homeobox)
